metal ion transmembrane transporter activity
Sus scrofa, Gene Ontology annotations

Enables the transfer of metal ions from one side of a membrane to the other.

Identifier: GO:0046873
Parent terms: is a monoatomic cation transmembrane transporter activity
Child terms with annotated genes: potassium ion transmembrane transporter activity (149); sodium ion transmembrane transporter activity (144); calcium ion transmembrane transporter activity (118); magnesium ion transmembrane transporter activity (19); transition metal ion transmembrane transporter activity (34); metal cation:monoatomic cation antiporter activity (32)
Aspect: molecular function
Further genes annotated only to more specific terms: 376
Evidence codes: IEA electronic annotation

Genes annotated directly: enables, IEA (19):
PKD2L1, SLC11A1, SLC11A2, SLC12A1, SLC12A2, SLC39A1, SLC39A10, SLC39A11, SLC39A12, SLC39A13, SLC39A14, SLC39A2, SLC39A4, SLC39A5, SLC39A6, SLC39A7, SLC39A8, SLC39A9, TMEM165
